(-)-cis-(1S,2R)-U-50488 tartrate
Homo sapiens, Probes & Drugs

Targets (6):
- SIGMAR1 (sigma receptor chaperone 1): biochemical pActivity 6.71
- APEX1 (apurinic/apyrimidinic endodeoxyribonuclease 1): biochemical pActivity 6.0
- DRD2 (dopamine receptor D2): biochemical pActivity 4.85
- PMP22 (peripheral myelin protein 22): biochemical pActivity 4.17
- BLM (BLM RecQ like helicase): biochemical pActivity 4.7
- OPRK1 (opioid receptor kappa 1): biochemical pActivity 5.57
